Organism: Macaca mulatta
Source: Gene Ontology annotations
Aspect: biological process
Evidence codes: IEA electronic annotation

Genes annotated directly (2):
- BMP10 (bone morphogenetic protein 10): involved in, IEA
- RBPJ (recombination signal binding protein for immunoglobulin kappa J region): involved in, IEA

GO term: positive regulation of cell proliferation involved in heart morphogenesis
Any process that activates or increases the frequency, rate or extent of cell proliferation involved in heart morphogenesis.
Identifier: GO:2000138
Parent terms: is a positive regulation of cell population proliferation; is a regulation of cell proliferation involved in heart morphogenesis
Regulates: positively regulates cell proliferation involved in heart morphogenesis
